Organism: Homo sapiens
Source: Enrichr library Rummagene transcription factors
Set type: gene sets mined from supplementary tables of open-access papers
Resource: https://rummagene.com/

Genes (60):
- ASPM (assembly factor for spindle microtubules)
- SVIL (supervillin)
- RACGAP1 (Rac GTPase activating protein 1)
- HJURP (Holliday junction recognition protein)
- NUF2 (NUF2 component of NDC80 kinetochore complex)
- CENPF (centromere protein F)
- CCNB2 (cyclin B2)
- PLK1 (polo like kinase 1)
- CEP55 (centrosomal protein 55)
- TTK (TTK protein kinase)
- TOP2A (DNA topoisomerase II alpha)
- KIF18A (kinesin family member 18A)
- GPSM2 (G protein signaling modulator 2)
- CIT (citron rho-interacting serine/threonine kinase)
- TPX2 (TPX2 microtubule nucleation factor)
- TMPO (thymopoietin)
- KIF23 (kinesin family member 23)
- SGO1 (shugoshin 1)
- KIF18B (kinesin family member 18B)
- NUSAP1 (nucleolar and spindle associated protein 1)
- NEK2 (NIMA related kinase 2)
- MKI67 (marker of proliferation Ki-67)
- DLGAP5 (DLG associated protein 5)
- DEPDC1 (DEP domain containing 1)
- CENPA (centromere protein A)
- SNX5 (sorting nexin 5)
- PTTG3P (pituitary tumor-transforming 3, pseudogene)
- NCAPD2 (non-SMC condensin I complex subunit D2)
- CDCA2 (cell division cycle associated 2)
- KIFC1 (kinesin family member C1)
- NCAPH (non-SMC condensin I complex subunit H)
- UBE2C (ubiquitin conjugating enzyme E2 C)
- CDKN3 (cyclin dependent kinase inhibitor 3)
- KPNA2 (karyopherin subunit alpha 2)
- KIF20A (kinesin family member 20A)
- KIF14 (kinesin family member 14)
- INCENP (inner centromere protein)
- LMNB2 (lamin B2)
- CDCA8 (cell division cycle associated 8)
- PRC1 (protein regulator of cytokinesis 1)
- HMMR (hyaluronan mediated motility receptor)
- ARHGAP11A (Rho GTPase activating protein 11A)
- ATAD2 (ATPase family AAA domain containing 2)
- PTTG2 (pituitary tumor-transforming 2)
- CKAP2 (cytoskeleton associated protein 2)
- KIF11 (kinesin family member 11)
- KIF20B (kinesin family member 20B)
- KIF2C (kinesin family member 2C)
- GAS2L3 (growth arrest specific 2 like 3)
- AURKA (aurora kinase A)
- MIS18BP1 (MIS18 binding protein 1)
- AURKB (aurora kinase B)
- ECT2 (epithelial cell transforming 2)
- CDC20 (cell division cycle 20)
- CCNB1 (cyclin B1)
- PTTG1 (PTTG1 regulator of sister chromatid separation, securin)
- LMNB1 (lamin B1)
- SACK1D (scaffolding CK1 anchoring protein D)
- SKA2 (spindle and kinetochore associated complex subunit 2)
- RFWD3 (ring finger and WD repeat domain 3)

Set: PMC6786946-NIHMS1535503-supplement-3.xlsx-SAT1 2 0x-SAT1 And FOXM1 Genes FOXM1
Study: PMC6786946
